# abnormal spinal cord grey matter morphology

Organism: Mus musculus (genes given as human orthologs)
Source: Harmonizome dataset MPO Gene-Phenotype Associations
Set type: phenotype
Association: gene-phenotype associations from phenotyping studies of knockout mice
Measurement: association by various assays depending on phenotype

any structural anomaly of the ridge-shaped grey matter of the spinal cord that extends longitudinally through the center of each half of the spinal cord, and are largely or entirely composed of nerve cell bodies and their dendrites and some supportive tissue (Mammalian Phenotype Ontology, MP_0008503)

Genes (147):
- AFG3L2 (AFG3 like matrix AAA peptidase subunit 2)
- ALCAM (activated leukocyte cell adhesion molecule)
- ALS2 (alsin Rho guanine nucleotide exchange factor ALS2)
- APAF1 (apoptotic peptidase activating factor 1)
- AR (androgen receptor)
- ASCL1 (achaete-scute family bHLH transcription factor 1)
- ATCAY (ATCAY kinesin light chain interacting caytaxin)
- ATP8A2 (ATPase phospholipid transporting 8A2)
- BAX (BCL2 associated X, apoptosis regulator)
- BCL2 (BCL2 apoptosis regulator)
- BHLHE22 (basic helix-loop-helix family member e22)
- CACNA1S (calcium voltage-gated channel subunit alpha1 S)
- CACNA2D2 (calcium voltage-gated channel auxiliary subunit alpha2delta 2)
- CACNB4 (calcium voltage-gated channel auxiliary subunit beta 4)
- CACNG2 (calcium voltage-gated channel auxiliary subunit gamma 2)
- CDK5 (cyclin dependent kinase 5)
- CHAT (choline O-acetyltransferase)
- CHN1 (chimerin 1)
- CHRNA1 (cholinergic receptor nicotinic alpha 1 subunit)
- CHRNG (cholinergic receptor nicotinic gamma subunit)
- CLCF1 (cardiotrophin like cytokine factor 1)
- CLIP3 (CAP-Gly domain containing linker protein 3)
- CLN8 (CLN8 transmembrane ER and ERGIC protein)
- CLP1 (cleavage factor polyribonucleotide kinase subunit 1)
- CNTF (ciliary neurotrophic factor)
- CNTFR (ciliary neurotrophic factor receptor)
- CNTN2 (contactin 2)
- CP (ceruloplasmin)
- CRLF1 (cytokine receptor like factor 1)
- CTF1 (cardiotrophin 1)
- CTSF (cathepsin F)
- CUX2 (cut like homeobox 2)
- DBX1 (developing brain homeobox 1)
- DCTN1 (dynactin subunit 1)
- DLL1 (delta like canonical Notch ligand 1)
- DRAXIN (dorsal inhibitory axon guidance protein)
- DYNC1H1 (dynein cytoplasmic 1 heavy chain 1)
- ECEL1 (endothelin converting enzyme like 1)
- EEF1A2 (eukaryotic translation elongation factor 1 alpha 2)
- EFNB3 (ephrin B3)
- EGR2 (early growth response 2)
- EGR3 (early growth response 3)
- EPG5 (ectopic P-granules 5 autophagy tethering factor)
- EPHA4 (EPH receptor A4)
- ERBB2 (erb-b2 receptor tyrosine kinase 2)
- ERBB3 (erb-b2 receptor tyrosine kinase 3)
- ERBB4 (erb-b2 receptor tyrosine kinase 4)
- ETV4 (ETS variant transcription factor 4)
- EVX1 (even-skipped homeobox 1)
- FBXO45 (F-box protein 45)
- FGF2 (fibroblast growth factor 2)
- FIG4 (FIG4 phosphoinositide 5-phosphatase)
- FRZB (frizzled related protein)
- FUZ (fuzzy planar cell polarity protein)
- GAN (gigaxonin)
- GBX1 (gastrulation brain homeobox 1)
- GBX2 (gastrulation brain homeobox 2)
- GDF15 (growth differentiation factor 15)
- GDF7 (growth differentiation factor 7)
- GDNF (glial cell derived neurotrophic factor)
- GDPD5 (glycerophosphodiester phosphodiesterase domain containing 5)
- GFRA1 (GDNF family receptor alpha 1)
- GIGYF2 (GRB10 interacting GYF protein 2)
- GLI2 (GLI family zinc finger 2)
- GLRB (glycine receptor beta)
- GPHN (gephyrin)
- HHAT (hedgehog acyltransferase)
- HOXB8 (homeobox B8)
- HOXC10 (homeobox C10)
- HSPD1 (heat shock protein family D (Hsp60) member 1)
- HTRA2 (HtrA serine peptidase 2)
- IFT122 (intraflagellar transport 122)
- IGF1 (insulin like growth factor 1)
- IGHMBP2 (immunoglobulin mu DNA binding protein 2)
- INTU (inturned planar cell polarity protein)
- ISL1 (ISL LIM homeobox 1)
- ISL2 (ISL LIM homeobox 2)
- ISLR2 (immunoglobulin superfamily containing leucine rich repeat 2)
- KIDINS220 (kinase D interacting substrate 220)
- KIF1B (kinesin family member 1B)
- KIF5A (kinesin family member 5A)
- KIF5C (kinesin family member 5C)
- KISS1R (KISS1 receptor)
- L1CAM (L1 cell adhesion molecule)
- LBX1 (ladybird homeobox 1)
- LEPR (leptin receptor)
- LIF (LIF interleukin 6 family cytokine)
- LIFR (LIF receptor subunit alpha)
- LMNB1 (lamin B1)
- LMX1B (LIM homeobox transcription factor 1 beta)
- LRP4 (LDL receptor related protein 4)
- LRP8 (LDL receptor related protein 8)
- LTN1 (listerin E3 ubiquitin protein ligase 1)
- MAOA (monoamine oxidase A)
- MBD4 (methyl-CpG binding domain 4, DNA glycosylase)
- MET (MET proto-oncogene, receptor tyrosine kinase)
- MNX1 (motor neuron and pancreas homeobox 1)
- MUSK (muscle associated receptor tyrosine kinase)
- MYCBP2 (MYC binding protein 2)
- NEFH (neurofilament heavy chain)
- NEFM (neurofilament medium chain)
- NEUROG2 (neurogenin 2)
- NGFR (nerve growth factor receptor)
- NKX2-2 (NK2 homeobox 2)
- NKX2-8 (NK2 homeobox 8)
- NKX6-1 (NK6 homeobox 1)
- NMNAT2 (nicotinamide nucleotide adenylyltransferase 2)
- NOS1 (nitric oxide synthase 1)
- NRG1 (neuregulin 1)
- NTF3 (neurotrophin 3)
- NTRK2 (neurotrophic receptor tyrosine kinase 2)
- OLIG2 (oligodendrocyte transcription factor 2)
- PAK4 (p21 (RAC1) activated kinase 4)
- PAX6 (paired box 6)
- PHOX2A (paired like homeobox 2A)
- PHOX2B (paired like homeobox 2B)
- PITPNA (phosphatidylinositol transfer protein alpha)
- PLA2G6 (phospholipase A2 group VI)
- PTF1A (pancreas associated transcription factor 1a)
- REEP1 (receptor accessory protein 1)
- RET (ret proto-oncogene)
- RFX4 (regulatory factor X4)
- RND3 (Rho family GTPase 3)
- RUNX3 (RUNX family transcription factor 3)
- SCYL1 (SCY1 like pseudokinase 1)
- SEMA3E (semaphorin 3E)
- SHC1 (SHC adaptor protein 1)
- SHH (sonic hedgehog signaling molecule)
- SLC18A3 (solute carrier family 18 member A3)
- SLC5A7 (solute carrier family 5 member 7)
- SMN1 (survival of motor neuron 1, telomeric)
- SORT1 (sortilin 1)
- SOX10 (SRY-box transcription factor 10)
- SOX2 (SRY-box transcription factor 2)
- TBCE (tubulin folding cofactor E)
- TK2 (thymidine kinase 2)
- TLX3 (T cell leukemia homeobox 3)
- TOP2B (DNA topoisomerase II beta)
- TTPA (alpha tocopherol transfer protein)
- UCHL1 (ubiquitin C-terminal hydrolase L1)
- UNC5A (unc-5 netrin receptor A)
- UNC5C (unc-5 netrin receptor C)
- VCP (valosin containing protein)
- VEGFA (vascular endothelial growth factor A)
- VPS54 (VPS54 subunit of GARP complex)
- VSX2 (visual system homeobox 2)
- ZIC2 (Zic family zinc finger 2)

Link: http://www.informatics.jax.org/searches/Phat.cgi?id=MP:0008503
